abnormal mesenteric fat pad morphology
Mus musculus, Mouse Genome Informatics, Mammalian Phenotype annotations of single-gene genotypes

any structural anomaly of the encapsulated adipose tissue associated with the mesentery

Identifier: MP:0008903
Synonyms: abnormal mesenteric fat depot morphology
Parent terms: is a abnormal abdominal fat pad morphology
Child terms with annotated genes: increased mesenteric fat pad weight (9); decreased mesenteric fat pad weight (14)

Genes whose perturbation gives this phenotype (3):
- Csf2 (colony stimulating factor 2 (granulocyte-macrophage)): Csf2<tm1Mlg>/Csf2<tm1Mlg> PMID:18765677
- Dhcr24 (24-dehydrocholesterol reductase): Dhcr24<tm1Lex>/Dhcr24<tm1Lex> PMID:14684813
- Oma1 (OMA1 zinc metallopeptidase): Oma1<tm1Otin>/Oma1<tm1Otin> PMID:22433842

Further genes annotated to more specific terms (21):
- Adig (adipogenin)
- Arv1 (ARV1 homolog, fatty acid homeostasis modulator)
- Bscl2 (BSCL2 lipid droplet biogenesis associated, seipin)
- Bub1b (BUB1B, mitotic checkpoint serine/threonine kinase)
- Ccdc92 (coiled-coil domain containing 92)
- Cidec (cell death-inducing DFFA-like effector c)
- Gdf15 (growth differentiation factor 15)
- Gpr61 (G protein-coupled receptor 61)
- Iah1 (isoamyl acetate-hydrolyzing esterase 1 homolog)
- Il1r1 (interleukin 1 receptor, type I)
- Lepr (leptin receptor)
- Npffr2 (neuropeptide FF receptor 2)
- Npy6r (neuropeptide Y receptor Y6)
- Phf2 (PHD finger protein 2)
- Ppard (peroxisome proliferator activator receptor delta)
- Prcp (prolylcarboxypeptidase (angiotensinase C))
- Retnlb (resistin like beta)
- Rln3 (relaxin 3)
- Rps6kb1 (ribosomal protein S6 kinase B1)
- Sik3 (SIK family kinase 3)
- Slc30a5 (solute carrier family 30 (zinc transporter), member 5)
